GO term: Ku70:Ku80 complex
Species: Dictyostelium discoideum
Database: Gene Ontology annotations
Description: Heterodimeric protein complex composed of a 70 kDa and a 80 kDa subunit, binds DNA through a channel formed by the heterodimer. Functions in DNA double stranded break repair, chromosome maintenance, transcription regulation, V(D)J recombination, and activation of DNA-PK.
Identifier: GO:0043564
Synonyms: Ku70:Ku80 heterodimer
Parent terms: is a nuclear protein-containing complex
Aspect: cellular component
Evidence codes: IBA biological aspect of ancestor; IDA direct assay; IEA electronic annotation

Genes annotated directly (2):
- ku70 (ATP-dependent DNA helicase): part of, IDA PMID:21807880; IEA; IBA
- ku80 (ATP-dependent DNA helicase): part of, IDA PMID:21807880; IEA; IBA
